# negative regulation of secretion by cell

Organism: Homo sapiens
Source: Harmonizome dataset GO Biological Process Annotations 2025
Set type: biological process
Association: gene-biological process associations from curated gene annotations
Measurement: association by literature curation

Any process that stops, prevents or reduces the frequency, rate or extent of secretion by cell. (Gene Ontology, GO_1903531)

Genes (42):
IL12B, TNFRSF1A, DPH3, DRD2, HMGCR, C9orf72, WDR41, TNFRSF1B, RHBDF1, ANXA1, SERGEF, SLC30A1, PNKD, STXBP6, CCM2, SYT4, CYP51A1, GRM7, ACSL4, LILRB1, IL11, LIF, CHGA, VAMP8, INS,
IL1RAPL1, HTR1B, DRD4, TRH, FGF23, SYT12, RSAD2, SMCR8, APOE, DRD3, VAMP3, IL12A, SNCA, NOTCH1, RHBDF2, ERP29, ADTRP

Link: http://amigo.geneontology.org/amigo/term/GO:1903531
